# 2',3'-cyclic-nucleotide 2'-phosphodiesterase activity

Organism: Rattus norvegicus
Source: Gene Ontology annotations
Aspect: molecular function
Evidence codes: IBA biological aspect of ancestor

Catalysis of the reaction: nucleoside 2',3'-cyclic phosphate + H2O = nucleoside 3'-phosphate.

Genes annotated directly (1):
- Adprm (ADP-ribose/CDP-alcohol diphosphatase, manganese-dependent): enables, IBA

Identifier: GO:0008663
Parent terms: is a cyclic-nucleotide phosphodiesterase activity
